chondrocalcinosis
Homo sapiens, Alliance of Genome Resources disease annotations

An arthritis that has material basis in the accumulation of salt crystals located in joint.

Identifier: DOID:1156
Synonyms: Calcium Pyrophosphate Deposition Disease; Calcium Pyrophosphate Dihydrate Deposition; chondrocalcinoses; pseudogout
Parent terms: is a arthritis; is a Crystal Arthropathies
Evidence codes: IAGP association of genotype and phenotype

Associated genes (1):
- ANKH (ANKH inorganic pyrophosphate transport regulator): implicated, IAGP PMID:12297987; IAGP
